GO term: phosphatidylglycerophosphatase activity
Species: Candida albicans SC5314
Database: Gene Ontology annotations
Description: Catalysis of the reaction: phosphatidylglycerophosphate + H2O = phosphatidylglycerol + phosphate.
Identifier: GO:0008962
Parent terms: is a phosphatase activity
Aspect: molecular function
Evidence codes: IBA biological aspect of ancestor

Genes annotated directly (1):
- CAALFM_C601340CA (phosphatidylglycerophosphatase): enables, IBA
